# egg coat formation (GO:0035803)

Organism: Homo sapiens
Source: miEAA, GO Annotations indirect mature

microRNAs (1):
hsa-miR-7-5p
